# bullous congenital ichthyosiform erythroderma

Organism: Caenorhabditis elegans
Source: Alliance of Genome Resources disease annotations
Evidence codes: IEA electronic annotation

An ichthyosis characterized by congenital erythema and widespread skin blistering, blisters develop into gray hyperkeratoses with a lichenified appearance, and that has material basis in heterozygous mutation in the KRT2 gene on chromosome 12q13.

Associated genes (6):
- ifc-2 (IF rod domain-containing protein;Intermediate Filament, C;Intermediate filament protein ifc-2): implicated via orthology, IEA based on KRT2 (Hsa)
- ifa-3 (Intermediate filament protein ifa-3): implicated via orthology, IEA based on Krt2 (Mmu)
- ifc-1 (Intermediate filament protein ifc-1): implicated via orthology, IEA based on KRT2 (Hsa)
- ifa-1 (Intermediate filament protein A;Intermediate filament protein ifa-1): implicated via orthology, IEA based on Krt2 (Mmu)
- ifb-2 (Intermediate filament protein ifb-2): implicated via orthology, IEA based on Krt2 (Mmu)
- mua-6 (Intermediate filament protein ifa-2): implicated via orthology, IEA based on Krt2 (Mmu)

Identifier: DOID:0060877
Synonyms: bullous type ichthyosis; bullous type ichthyosis of Siemens; bullous type of ichthyosis; IBS; ichthyosis bullosa of Siemens; Siemens ichthyosis bullosa
Parent terms: is a autosomal dominant disease; is a ichthyosis; is a Genetic Skin Diseases
